# negative regulation of centrosome duplication

Organism: Homo sapiens
Source: Harmonizome dataset GO Biological Process Annotations 2025
Set type: biological process
Association: gene-biological process associations from curated gene annotations
Measurement: association by literature curation

Any process that decreases the frequency, rate or extent of centrosome duplication. Centrosome duplication is the replication of a centrosome, a structure comprised of a pair of centrioles and peri-centriolar material from which a microtubule spindle apparatus is organized. (Gene Ontology, GO_0010826)

Genes (11):
- SAXO6 (stabilizer of axonemal microtubules 6)
- TMEM67 (transmembrane protein 67)
- CDK5RAP2 (CDK5 regulatory subunit associated protein 2)
- KAT2A (lysine acetyltransferase 2A)
- TRIM37 (tripartite motif containing 37)
- NPM1 (nucleophosmin 1)
- CENATAC (centrosomal AT-AC splicing factor)
- BRCA1 (BRCA1 DNA repair associated)
- CCNF (cyclin F)
- KAT2B (lysine acetyltransferase 2B)
- RBM14-RBM4 (RBM14-RBM4 readthrough)

Link: http://amigo.geneontology.org/amigo/term/GO:0010826
